Gene list: Adaptive immune system
Species: Homo sapiens
Database: Enrichr library BioPlanet 2019
Set type: genes taking part in a curated pathway
Resource: https://tripod.nih.gov/bioplanet/

Genes (606):
ASB14, SEC31A, GSK3A, SYK, KIF2C, ASB9, LILRB3, IGKV1-39, CDC27, FBXW7, RNF111, TRAV8-4, ASB15, ARF1, IGLV10-54, HLA-DPB1, FBXO44, BCL10, DYNC2H1, BTRC, CDC16, IGLV1-44, IGKV3-11, YES1, PSMC3,
RAC1, RICTOR, CD200, FBXO6, NCF1, UBE2M, SEC24B, CTSV, UBE2L3, UBE3B, DCTN4, RAET1E, PSMA4, EVL, OSBPL1A, PVR, TAP2, PPP2R1B, ASB10, UBE2S, AP1S2, ASB4, ICAM1, IFITM1, LRR1,
UBE2K, AP2A1, NFKBIB, CD28, DNM1, ITGA4, IGLV1-51, IGLC6, ANAPC10, CARD11, TRAT1, KIR3DL1, PHLPP1, ACTR1B, SIPA1, KLHL13, ASB17, PSMC1, CUL1, MAP3K8, CD8B, PIK3CA, UBE2D1, KLC4, UBA3,
RAP1B, PPP2CB, PRKN, IGHV1-46, SAE1, CYBB, SOCS3, PSMB7, HLA-DRB3, MRC1, UBE2A, MDM2, LRRC41, NFKB1, KLHL21, RNF138, IGHV7-81, IGLC2, CASP9, VAV1, DET1, PPP2R5D, BTLA, FBXW11, ITGAL,
CDC20, TYROBP, FYN, HLA-DMB, UBE2E1, LILRA1, KIF15, CD40, MGRN1, SPSB1, NCF4, GRB2, PAK1, JAML, IGLV7-43, PIK3R1, PRKCB, TRBV12-3, SEC61G, CTSO, HLA-E, TRIB3, CREB1, ENAH, NR4A1,
HLA-C, AP1S1, UBE2E2, RAPGEF3, RPS6KB2, CD4, UBE2O, ANAPC4, SMURF1, IGKC, DYNC1LI2, UBA52, KLHL9, PSMB9, IGLV5-37, HLA-G, PSMD11, WSB1, UBR1, TAP1, PSMB10, CD36, HLA-DOB, PPP2R5C, CD74,
CD3D, UBE2N, ASB6, AP1M1, ULBP2, MADCAM1, PSMB8, ASB13, CD40LG, SOS1, HUWE1, KIF5A, PSMA2, AP2S1, HLA-B, MICB, CD226, CTSE, CD160, FBXO2, ERAP1, ANAPC7, PDCD1LG2, PTEN, PRKACB,
UBA2, CTSF, ASB7, KIR2DS2, AKT1, CANX, PPP2R5B, UBA5, ITPR3, PSMB2, AP1B1, HLA-DRB1, CTSS, CTSC, KLHL20, BTK, CENPE, SEC24A, KLRD1, CLTA, CD79B, PSMD4, MRC2, ITGAV, PSMA7,
PSMF1, PSMC4, SH3GL2, FOXO3, CDC34, TRIM9, UBE2C, ICAM3, RPS27A, ICOSLG, RILP, UBE2E3, WWP1, PSMA3, IGLV3-25, ASB11, SKP1, TRAF6, IGKV5-2, KIF2B, KIF20A, FBXO4, HLA-DRB5, FOXO4, FCGR2B,
IGLV2-18, DTX3L, BLK, DCTN1, MAP3K7, CTSK, DYNC1I2, CDC23, ASB16, UBE2D3, RNF144B, PSMB11, TRAV19, LAT, SEC13, UBC, TAPBP, PRKACG, TRIM21, IGKV3-7, UBE2D2, CBL, RIPK2, PTPN6, DCAF1,
DYNC2LI1, CD80, ITGB5, KLC1, HSPA5, UBE4A, IGKV1-5, IGLV2-23, AP1S3, PSME4, UBE2W, PDPK1, ITGB2, ASB18, UBE2Q1, IGLC3, FOXO1, CD19, UBA6, UBR2, NEDD4L, YWHAZ, PSMB5, TRIM11, ANAPC1,
MALT1, IGLV5-45, CTSH, KIF18A, PPP2CA, FCGR1A, NRAS, HLA-DQA2, CD79A, SPSB4, ITGB7, DYNC1H1, CDC42, KIF5C, UBE2J1, ICAM4, AP2M1, CD207, IGLV3-22, RAB7A, ITPR2, KIR3DL2, PSMB6, LILRB1, PSMD6,
TRAC, LGMN, UBE2V1, UBE2Z, YWHAB, PRKG1, KIF3B, CHUK, CSK, KEAP1, PSMD3, RAF1, DCTN6, PDIA3, PSMC2, ELOC, FZR1, ACTR1A, KIFAP3, CTLA4, AP2A2, PSMD13, KLC2, GAN, UBB,
C3, KLRK1, PSMB3, PIK3R3, INPP5D, STUB1, TRIM63, KIF4A, SHC1, PAG1, BAD, IGLV7-46, IGKV1D-16, UBA7, TRIM32, DZIP3, ARIH2, ANAPC2, UBE2G1, UBE2L6, UBE2Q2, PTPRC, UBE2V2, NFKBIE, KLC3,
HLA-DRA, PSMD9, UBE2R2, RASGRP2, LCK, CD3G, TRPC1, UBE3A, DCTN3, ASB5, FBXW8, KLRC1, PSMD5, DYNLL1, SKP2, HLA-DMA, DAPP1, FBXO27, STIM1, CLTC, ICAM2, KIR2DL2, UBE2F, NCK1, KIF3C,
IGLV1-36, UBE2B, DYNLL2, RASGRP1, IGLV2-33, ICOS, RAP1GAP2, SRC, TSC2, GRAP2, PSMA8, SMURF2, CD86, ORAI1, RNF4, NECTIN2, SEC61B, PSME3, LCP2, IGLC7, HLA-DOA, ERAP2, IGKV4-1, CUL7, LILRB4,
MTOR, UBOX5, AP1M2, ITGB1, RELA, UBE2H, TAB2, CUL3, RNF220, LRSAM1, PIK3R2, CALR, HLA-DQB1, IGLV3-16, CD247, CD200R1, LNPEP, ELOB, PSMD2, NEDD4, HLA-DPA1, PSME2, ASB2, PSMD10, ANAPC5,
FCGR3A, SPTBN2, IGKV3-20, CD274, HECTD3, LILRB5, AP2B1, UBE2J2, ULBP3, ANAPC11, IGLV2-11, RBCK1, DNM3, MKRN1, PSME1, WAS, HRAS, UBA1, ZAP70, RCHY1, GSK3B, SEC23A, UBR4, PSMC6, PIK3CD,
CUL2, CDC26, IFI30, RNF19B, SEC24D, PLCG2, UBE2U, DCTN2, PIK3CB, KIR2DS1, FBXO17, CYBA, ZBTB16, HCST, CDH1, AKT2, KIF3A, CD3E, HERC2, ASB12, HLA-DQA1, VCAM1, CD8A, CTSD, PSMB4,
DNM2, PPP2R5A, PSMA5, KIF26A, TRIM36, KLRG1, HLA-DQB2, RNF25, MAP3K14, PAK2, KIR2DL3, UBE3C, SEC61A2, SEC24C, TRBC1, ITCH, CALM1, PIK3AP1, AKT3, RAP1A, UBE2D4, NCF2, RNF123, B2M, DCTN5,
IGKV2-30, THEM4, CBLB, CDKN1A, PSMB1, MICA, CTSB, PSMD1, PRKACA, ITK, IGLV8-61, SELL, LILRB2, NFKBIA, KIF23, RNF182, IGLV3-27, TRIP12, RASGRP3, HLA-DRB4, TRIM37, REL, CXADR, ASB1, CRTAM,
IGLC1, KIF4B, KIF2A, PSMA6, PSMA1, RNF6, IGHD, KIR2DL4, ANAPC13, BLMH, PPP2R5E, PSMD14, ITPR1, UBE2G2, CD81, ASB8, PJA2, VHL, RACGAP1, IKBKB, PTPN11, ATG7, DYNC1I1, SOCS1, MLST8,
CTSA, MAPKAP1, IGHV3-23, IGLV4-69, ULBP1, GLYCAM1, CDKN1B, IGLV11-55, BLNK, RNF41, IKBKG, IGKV3-15, NPEPPS, PRKCQ, AKT1S1, PPP2R1A, PLCG1, KRAS, IGLV3-12, SEC61A1, CTSL, KIF22, CD96, PJA1, FYB1,
PSMC5, ASB3, TPP2, HLA-F, PSMD7, IGLV1-40, IGLV4-3, IGLV4-60, SPSB2, PSMD12, KIF11, KIF5B, RBX1, LYN, CD34, TNFRSF14, VASP, PSMD8, FCGR1BP, PDCD1, IGHM, SH3KBP1, SAR1B, RNF34, FBXO3,
RAP1GAP, RAPGEF4, HLA-A, KIR2DL1, CUL5, AP1G1
